Organism: Homo sapiens
Source: miEAA, miRPathDB GO Biological process mature

microRNAs (2):
hsa-miR-34a-5p, hsa-miR-363-3p

microRNA set: growth involved in heart morphogenesis
